# zinc ion import across plasma membrane

Organism: Aspergillus nidulans FGSC A4
Source: Gene Ontology annotations
Aspect: biological process
Evidence codes: IBA biological aspect of ancestor; IEA electronic annotation

The directed movement of zinc(2+) ions from outside of a cell, across the plasma membrane and into the cytosol.

Genes annotated directly (2):
- zrfA (high-affinity Zn(2+) transporter ZRT1): involved in, IBA
- zrfB (low-affinity Zn(2+) transporter ZRT2): involved in, IBA; IEA

Identifier: GO:0071578
Synonyms: zinc II ion plasma membrane import; zinc II ion transmembrane import; zinc import; zinc ion import into cell; zinc uptake
Parent terms: is a zinc ion transmembrane transport; is a inorganic cation import across plasma membrane
